GOBP_REGULATION_OF_INCLUSION_BODY_ASSEMBLY
Mus musculus, MSigDB 2026.2.Mm, GO biological process

regulation of inclusion body assembly

Exact source: GO:0090083

Members (25):
Hspa1b Psmc5 Psmc6 Nox1 Sncaip Dyrk1a Hsf1 Dnajb8 Dnaja4 Clu Apoe Map2 Hap1 Dnajb6 Sacs Hspa2 Cdc34 Mark2 Bag5 Dnajb2 Ifnb1 Dnajb1 Cdc34b Sorl1 Hspa1a
